Organism: Mus musculus
Source: Gene Ontology annotations
Aspect: biological process
Evidence codes: IGI genetic interaction; IMP mutant phenotype; ISO sequence orthology

Genes annotated directly (8):
- Dspp (dentin sialophosphoprotein): acts upstream of or within, IMP PMID:16937369
- Gdf5 (growth differentiation factor 5): acts upstream of or within, IMP (negatively regulates mesenchymal cell apoptotic process) PMID:15542031
- Hif1a (hypoxia inducible factor 1, alpha subunit): acts upstream of or within, IMP (negatively regulates mesenchymal cell apoptotic process) PMID:10328919
- Pou3f4 (POU domain, class 3, transcription factor 4): involved in, IGI with Tbx1 PMID:18231833
- Shh (sonic hedgehog signaling molecule): acts upstream of or within, IMP (negatively regulates mesenchymal cell apoptotic process) PMID:19422820
- Sox9 (SRY (sex determining region Y)-box 9): acts upstream of or within, IMP (occurs in epithelial cell of lung; negatively regulates mesenchymal cell apoptotic process) PMID:24058167
- Syne1 (spectrin repeat containing, nuclear envelope 1): involved in, ISO
- Tbx1 (T-box 1): involved in, IGI with Pou3f4 PMID:18231833

Further genes annotated to more specific terms (3):
- Bmp7 (bone morphogenetic protein 7)
- Hnf1b (HNF1 homeobox B)
- Wt1 (WT1 transcription factor)

GO term: negative regulation of mesenchymal cell apoptotic process
Any process that stops, prevents or reduces the frequency, rate or extent of mesenchymal cell apoptotic process.
Identifier: GO:2001054
Parent terms: is a negative regulation of apoptotic process; is a regulation of mesenchymal cell apoptotic process
Regulates: negatively regulates mesenchymal cell apoptotic process
Child terms with annotated genes: negative regulation of mesenchymal cell apoptotic process involved in nephron morphogenesis (1); negative regulation of mesenchymal cell apoptotic process involved in metanephros development (2)
